microRNA set: single-stranded RNA binding (GO:0003727)
Species: Homo sapiens
Database: miEAA, GO Annotations indirect mature

microRNAs (1049):
hsa-let-7a-3p, hsa-let-7a-5p, hsa-let-7b-3p, hsa-let-7b-5p, hsa-let-7c-3p, hsa-let-7c-5p, hsa-let-7d-5p, hsa-let-7e-5p, hsa-let-7f-1-3p, hsa-let-7f-2-3p, hsa-let-7f-5p, hsa-let-7g-5p, hsa-let-7i-5p, hsa-miR-1-3p, hsa-miR-100-3p, hsa-miR-101-3p, hsa-miR-103a-3p, hsa-miR-106a-3p, hsa-miR-106a-5p, hsa-miR-106b-5p, hsa-miR-107, hsa-miR-10a-5p, hsa-miR-10b-3p, hsa-miR-10b-5p, hsa-miR-1178-3p,
hsa-miR-1179, hsa-miR-1183, hsa-miR-1185-1-3p, hsa-miR-1185-2-3p, hsa-miR-1193, hsa-miR-1207-5p, hsa-miR-122-5p, hsa-miR-1226-3p, hsa-miR-1226-5p, hsa-miR-1228-3p, hsa-miR-1229-3p, hsa-miR-122b-5p, hsa-miR-1233-5p, hsa-miR-1234-3p, hsa-miR-1237-3p, hsa-miR-1238-3p, hsa-miR-124-3p, hsa-miR-1245a, hsa-miR-1245b-3p, hsa-miR-1247-3p, hsa-miR-1248, hsa-miR-1249-5p, hsa-miR-1251-5p, hsa-miR-1252-5p, hsa-miR-1255a,
hsa-miR-1255b-5p, hsa-miR-125a-3p, hsa-miR-125b-2-3p, hsa-miR-126-5p, hsa-miR-1260b, hsa-miR-1267, hsa-miR-1270, hsa-miR-1273h-5p, hsa-miR-1275, hsa-miR-1278, hsa-miR-128-3p, hsa-miR-1281, hsa-miR-1285-3p, hsa-miR-1286, hsa-miR-129-5p, hsa-miR-1291, hsa-miR-1295a, hsa-miR-1295b-3p, hsa-miR-1296-5p, hsa-miR-1297, hsa-miR-1298-3p, hsa-miR-1303, hsa-miR-1304-3p, hsa-miR-1306-5p, hsa-miR-1307-3p,
hsa-miR-130a-3p, hsa-miR-130b-3p, hsa-miR-132-3p, hsa-miR-1321, hsa-miR-1324, hsa-miR-134-5p, hsa-miR-1343-3p, hsa-miR-1343-5p, hsa-miR-136-5p, hsa-miR-137-3p, hsa-miR-138-5p, hsa-miR-139-5p, hsa-miR-141-3p, hsa-miR-142-3p, hsa-miR-143-5p, hsa-miR-144-3p, hsa-miR-144-5p, hsa-miR-145-3p, hsa-miR-145-5p, hsa-miR-1468-3p, hsa-miR-146a-3p, hsa-miR-146a-5p, hsa-miR-146b-5p, hsa-miR-148a-3p, hsa-miR-148b-3p,
hsa-miR-148b-5p, hsa-miR-149-3p, hsa-miR-149-5p, hsa-miR-150-5p, hsa-miR-151a-5p, hsa-miR-152-3p, hsa-miR-155-3p, hsa-miR-155-5p, hsa-miR-15a-5p, hsa-miR-15b-5p, hsa-miR-16-1-3p, hsa-miR-16-2-3p, hsa-miR-16-5p, hsa-miR-17-5p, hsa-miR-181b-2-3p, hsa-miR-181b-3p, hsa-miR-1825, hsa-miR-1827, hsa-miR-183-3p, hsa-miR-183-5p, hsa-miR-184, hsa-miR-185-3p, hsa-miR-185-5p, hsa-miR-186-3p, hsa-miR-186-5p,
hsa-miR-187-5p, hsa-miR-18a-3p, hsa-miR-18a-5p, hsa-miR-190a-3p, hsa-miR-1910-3p, hsa-miR-1910-5p, hsa-miR-1911-3p, hsa-miR-1911-5p, hsa-miR-1915-3p, hsa-miR-192-3p, hsa-miR-192-5p, hsa-miR-193b-3p, hsa-miR-193b-5p, hsa-miR-194-5p, hsa-miR-195-3p, hsa-miR-195-5p, hsa-miR-196a-3p, hsa-miR-197-3p, hsa-miR-1976, hsa-miR-198, hsa-miR-19a-3p, hsa-miR-19b-3p, hsa-miR-200a-3p, hsa-miR-200c-3p, hsa-miR-203b-3p,
hsa-miR-204-3p, hsa-miR-204-5p, hsa-miR-206, hsa-miR-20a-3p, hsa-miR-20a-5p, hsa-miR-20b-5p, hsa-miR-21-5p, hsa-miR-211-3p, hsa-miR-211-5p, hsa-miR-2113, hsa-miR-2115-5p, hsa-miR-2117, hsa-miR-212-3p, hsa-miR-212-5p, hsa-miR-214-3p, hsa-miR-214-5p, hsa-miR-215-5p, hsa-miR-216a-3p, hsa-miR-216b-3p, hsa-miR-218-5p, hsa-miR-219a-2-3p, hsa-miR-219b-3p, hsa-miR-22-5p, hsa-miR-221-3p, hsa-miR-221-5p,
hsa-miR-222-3p, hsa-miR-223-5p, hsa-miR-224-5p, hsa-miR-2276-3p, hsa-miR-2277-3p, hsa-miR-23a-5p, hsa-miR-23b-3p, hsa-miR-23b-5p, hsa-miR-24-3p, hsa-miR-2467-3p, hsa-miR-25-3p, hsa-miR-25-5p, hsa-miR-2681-5p, hsa-miR-2682-3p, hsa-miR-2682-5p, hsa-miR-26a-5p, hsa-miR-26b-5p, hsa-miR-27a-3p, hsa-miR-27b-3p, hsa-miR-296-3p, hsa-miR-29a-3p, hsa-miR-29b-3p, hsa-miR-29c-3p, hsa-miR-300, hsa-miR-301a-3p,
hsa-miR-301a-5p, hsa-miR-301b-3p, hsa-miR-301b-5p, hsa-miR-302a-3p, hsa-miR-302b-3p, hsa-miR-302b-5p, hsa-miR-302c-3p, hsa-miR-302c-5p, hsa-miR-302d-3p, hsa-miR-302d-5p, hsa-miR-302e, hsa-miR-302f, hsa-miR-3064-5p, hsa-miR-30a-3p, hsa-miR-30a-5p, hsa-miR-30b-3p, hsa-miR-30c-1-3p, hsa-miR-30c-2-3p, hsa-miR-30c-5p, hsa-miR-30d-3p, hsa-miR-30d-5p, hsa-miR-30e-3p, hsa-miR-31-3p, hsa-miR-31-5p, hsa-miR-3117-5p,
hsa-miR-3118, hsa-miR-3120-3p, hsa-miR-3120-5p, hsa-miR-3121-3p, hsa-miR-3122, hsa-miR-3126-5p, hsa-miR-3127-3p, hsa-miR-3130-3p, hsa-miR-3133, hsa-miR-3135b, hsa-miR-3137, hsa-miR-3144-3p, hsa-miR-3144-5p, hsa-miR-3145-5p, hsa-miR-3148, hsa-miR-3150a-3p, hsa-miR-3154, hsa-miR-3160-3p, hsa-miR-3163, hsa-miR-3164, hsa-miR-3166, hsa-miR-3169, hsa-miR-3170, hsa-miR-3173-3p, hsa-miR-3173-5p,
hsa-miR-3175, hsa-miR-3180-5p, hsa-miR-3183, hsa-miR-3187-3p, hsa-miR-3187-5p, hsa-miR-3191-5p, hsa-miR-3192-5p, hsa-miR-3197, hsa-miR-320a-3p, hsa-miR-320c, hsa-miR-320e, hsa-miR-323a-3p, hsa-miR-324-5p, hsa-miR-325, hsa-miR-326, hsa-miR-328-3p, hsa-miR-328-5p, hsa-miR-329-3p, hsa-miR-329-5p, hsa-miR-330-3p, hsa-miR-330-5p, hsa-miR-335-5p, hsa-miR-339-5p, hsa-miR-33a-3p, hsa-miR-33a-5p,
hsa-miR-33b-5p, hsa-miR-34a-3p, hsa-miR-34a-5p, hsa-miR-34b-3p, hsa-miR-34b-5p, hsa-miR-34c-3p, hsa-miR-361-3p, hsa-miR-3611, hsa-miR-3613-3p, hsa-miR-3613-5p, hsa-miR-3616-3p, hsa-miR-3616-5p, hsa-miR-3618, hsa-miR-3619-3p, hsa-miR-3619-5p, hsa-miR-362-3p, hsa-miR-3620-3p, hsa-miR-3622b-5p, hsa-miR-363-5p, hsa-miR-3649, hsa-miR-3652, hsa-miR-3658, hsa-miR-3660, hsa-miR-3662, hsa-miR-3663-5p,
hsa-miR-3664-3p, hsa-miR-3664-5p, hsa-miR-3665, hsa-miR-3666, hsa-miR-3668, hsa-miR-367-5p, hsa-miR-3672, hsa-miR-3674, hsa-miR-3678-3p, hsa-miR-3680-3p, hsa-miR-3681-3p, hsa-miR-3682-3p, hsa-miR-3685, hsa-miR-3689a-3p, hsa-miR-3689a-5p, hsa-miR-3689b-3p, hsa-miR-3689b-5p, hsa-miR-3689c, hsa-miR-3689d, hsa-miR-3689e, hsa-miR-3689f, hsa-miR-369-3p, hsa-miR-3690, hsa-miR-3691-3p, hsa-miR-3692-5p,
hsa-miR-370-3p, hsa-miR-371a-5p, hsa-miR-371b-5p, hsa-miR-372-3p, hsa-miR-372-5p, hsa-miR-373-3p, hsa-miR-373-5p, hsa-miR-374b-3p, hsa-miR-374c-5p, hsa-miR-375-3p, hsa-miR-376a-3p, hsa-miR-376a-5p, hsa-miR-377-5p, hsa-miR-378a-3p, hsa-miR-378a-5p, hsa-miR-381-3p, hsa-miR-382-3p, hsa-miR-383-3p, hsa-miR-3908, hsa-miR-3910, hsa-miR-3913-5p, hsa-miR-3918, hsa-miR-3919, hsa-miR-3921, hsa-miR-3922-5p,
hsa-miR-3924, hsa-miR-3934-5p, hsa-miR-3940-5p, hsa-miR-3941, hsa-miR-3942-3p, hsa-miR-3942-5p, hsa-miR-3945, hsa-miR-3973, hsa-miR-3978, hsa-miR-410-3p, hsa-miR-412-3p, hsa-miR-421, hsa-miR-423-3p, hsa-miR-424-5p, hsa-miR-4252, hsa-miR-4256, hsa-miR-4260, hsa-miR-4263, hsa-miR-4265, hsa-miR-4266, hsa-miR-4270, hsa-miR-4271, hsa-miR-4277, hsa-miR-4279, hsa-miR-4280,
hsa-miR-4282, hsa-miR-4284, hsa-miR-4287, hsa-miR-4294, hsa-miR-4295, hsa-miR-4296, hsa-miR-4306, hsa-miR-4307, hsa-miR-4308, hsa-miR-4312, hsa-miR-4314, hsa-miR-4322, hsa-miR-4325, hsa-miR-4326, hsa-miR-4328, hsa-miR-4329, hsa-miR-4330, hsa-miR-4420, hsa-miR-4422, hsa-miR-4428, hsa-miR-4430, hsa-miR-4432, hsa-miR-4433a-3p, hsa-miR-4434, hsa-miR-4435,
hsa-miR-4436b-3p, hsa-miR-4438, hsa-miR-4441, hsa-miR-4444, hsa-miR-4447, hsa-miR-4452, hsa-miR-4457, hsa-miR-4465, hsa-miR-4466, hsa-miR-4472, hsa-miR-4475, hsa-miR-4476, hsa-miR-4477a, hsa-miR-4480, hsa-miR-4485-5p, hsa-miR-4487, hsa-miR-4495, hsa-miR-449c-5p, hsa-miR-4503, hsa-miR-4504, hsa-miR-4506, hsa-miR-4507, hsa-miR-4509, hsa-miR-450a-1-3p, hsa-miR-450a-2-3p,
hsa-miR-450b-5p, hsa-miR-4510, hsa-miR-4514, hsa-miR-4516, hsa-miR-4517, hsa-miR-4522, hsa-miR-4524a-3p, hsa-miR-4524a-5p, hsa-miR-4524b-3p, hsa-miR-4524b-5p, hsa-miR-4525, hsa-miR-4526, hsa-miR-4528, hsa-miR-4531, hsa-miR-4533, hsa-miR-4536-3p, hsa-miR-454-3p, hsa-miR-454-5p, hsa-miR-455-3p, hsa-miR-4632-5p, hsa-miR-4634, hsa-miR-4635, hsa-miR-4638-5p, hsa-miR-4639-3p, hsa-miR-4641,
hsa-miR-4643, hsa-miR-4644, hsa-miR-4646-5p, hsa-miR-4648, hsa-miR-4651, hsa-miR-4653-5p, hsa-miR-4654, hsa-miR-4656, hsa-miR-4659a-3p, hsa-miR-4659b-3p, hsa-miR-466, hsa-miR-4662a-3p, hsa-miR-4663, hsa-miR-4665-5p, hsa-miR-4666a-5p, hsa-miR-4666b, hsa-miR-4667-5p, hsa-miR-4668-3p, hsa-miR-4670-3p, hsa-miR-4680-5p, hsa-miR-4682, hsa-miR-4684-5p, hsa-miR-4685-3p, hsa-miR-4686, hsa-miR-4690-3p,
hsa-miR-4690-5p, hsa-miR-4692, hsa-miR-4695-5p, hsa-miR-4696, hsa-miR-4698, hsa-miR-4699-3p, hsa-miR-4700-5p, hsa-miR-4701-5p, hsa-miR-4703-5p, hsa-miR-4709-3p, hsa-miR-4711-3p, hsa-miR-4714-3p, hsa-miR-4714-5p, hsa-miR-4715-3p, hsa-miR-4716-3p, hsa-miR-4716-5p, hsa-miR-4717-5p, hsa-miR-4719, hsa-miR-4721, hsa-miR-4722-3p, hsa-miR-4722-5p, hsa-miR-4723-3p, hsa-miR-4723-5p, hsa-miR-4725-3p, hsa-miR-4727-5p,
hsa-miR-4728-3p, hsa-miR-4728-5p, hsa-miR-4729, hsa-miR-4731-5p, hsa-miR-4733-3p, hsa-miR-4739, hsa-miR-4740-3p, hsa-miR-4742-3p, hsa-miR-4744, hsa-miR-4746-3p, hsa-miR-4747-3p, hsa-miR-4747-5p, hsa-miR-4753-3p, hsa-miR-4753-5p, hsa-miR-4755-5p, hsa-miR-4756-3p, hsa-miR-4756-5p, hsa-miR-4757-5p, hsa-miR-4760-5p, hsa-miR-4761-3p, hsa-miR-4762-5p, hsa-miR-4763-3p, hsa-miR-4764-5p, hsa-miR-4766-3p, hsa-miR-4767,
hsa-miR-4768-3p, hsa-miR-4769-3p, hsa-miR-4769-5p, hsa-miR-4772-3p, hsa-miR-4775, hsa-miR-4776-5p, hsa-miR-4777-3p, hsa-miR-4778-3p, hsa-miR-4778-5p, hsa-miR-4779, hsa-miR-4785, hsa-miR-4789-3p, hsa-miR-4789-5p, hsa-miR-4793-3p, hsa-miR-4794, hsa-miR-4795-3p, hsa-miR-4795-5p, hsa-miR-4799-5p, hsa-miR-4803, hsa-miR-484, hsa-miR-485-3p, hsa-miR-488-5p, hsa-miR-490-3p, hsa-miR-490-5p, hsa-miR-491-3p,
hsa-miR-493-3p, hsa-miR-495-3p, hsa-miR-496, hsa-miR-497-3p, hsa-miR-497-5p, hsa-miR-498-5p, hsa-miR-4999-5p, hsa-miR-5002-5p, hsa-miR-5003-3p, hsa-miR-5006-3p, hsa-miR-5007-3p, hsa-miR-5008-3p, hsa-miR-5009-3p, hsa-miR-501-5p, hsa-miR-5010-3p, hsa-miR-5010-5p, hsa-miR-5011-3p, hsa-miR-5011-5p, hsa-miR-503-5p, hsa-miR-504-3p, hsa-miR-504-5p, hsa-miR-505-3p, hsa-miR-505-5p, hsa-miR-506-5p, hsa-miR-507,
hsa-miR-5088-3p, hsa-miR-5089-5p, hsa-miR-5094, hsa-miR-510-3p, hsa-miR-510-5p, hsa-miR-5100, hsa-miR-512-3p, hsa-miR-513b-3p, hsa-miR-513b-5p, hsa-miR-513c-5p, hsa-miR-514b-5p, hsa-miR-516a-3p, hsa-miR-516b-3p, hsa-miR-517-5p, hsa-miR-517a-3p, hsa-miR-517b-3p, hsa-miR-517c-3p, hsa-miR-5186, hsa-miR-5187-5p, hsa-miR-5189-3p, hsa-miR-5189-5p, hsa-miR-518c-5p, hsa-miR-5193, hsa-miR-5195-3p, hsa-miR-5196-5p,
hsa-miR-5197-3p, hsa-miR-5197-5p, hsa-miR-519a-3p, hsa-miR-519b-3p, hsa-miR-519c-3p, hsa-miR-519d-3p, hsa-miR-520a-3p, hsa-miR-520a-5p, hsa-miR-520b-3p, hsa-miR-520c-3p, hsa-miR-520d-3p, hsa-miR-520d-5p, hsa-miR-520e-3p, hsa-miR-520g-3p, hsa-miR-520h, hsa-miR-524-5p, hsa-miR-525-5p, hsa-miR-526b-3p, hsa-miR-526b-5p, hsa-miR-532-3p, hsa-miR-539-3p, hsa-miR-539-5p, hsa-miR-541-3p, hsa-miR-542-5p, hsa-miR-545-3p,
hsa-miR-548a-5p, hsa-miR-548aa, hsa-miR-548ab, hsa-miR-548ac, hsa-miR-548ad-5p, hsa-miR-548ae-3p, hsa-miR-548ae-5p, hsa-miR-548aj-3p, hsa-miR-548aj-5p, hsa-miR-548ak, hsa-miR-548am-5p, hsa-miR-548an, hsa-miR-548ao-5p, hsa-miR-548ap-3p, hsa-miR-548ap-5p, hsa-miR-548aq-3p, hsa-miR-548aq-5p, hsa-miR-548ar-5p, hsa-miR-548as-3p, hsa-miR-548as-5p, hsa-miR-548at-3p, hsa-miR-548at-5p, hsa-miR-548au-5p, hsa-miR-548av-3p, hsa-miR-548av-5p,
hsa-miR-548aw, hsa-miR-548ax, hsa-miR-548ay-3p, hsa-miR-548ay-5p, hsa-miR-548az-5p, hsa-miR-548b-5p, hsa-miR-548bb-3p, hsa-miR-548bb-5p, hsa-miR-548c-3p, hsa-miR-548c-5p, hsa-miR-548d-3p, hsa-miR-548d-5p, hsa-miR-548e-5p, hsa-miR-548f-5p, hsa-miR-548g-3p, hsa-miR-548g-5p, hsa-miR-548h-3p, hsa-miR-548h-5p, hsa-miR-548i, hsa-miR-548j-5p, hsa-miR-548k, hsa-miR-548l, hsa-miR-548m, hsa-miR-548n, hsa-miR-548o-5p,
hsa-miR-548p, hsa-miR-548s, hsa-miR-548t-3p, hsa-miR-548t-5p, hsa-miR-548v, hsa-miR-548w, hsa-miR-548x-3p, hsa-miR-548x-5p, hsa-miR-548y, hsa-miR-548z, hsa-miR-551b-5p, hsa-miR-557, hsa-miR-5571-5p, hsa-miR-5572, hsa-miR-5579-5p, hsa-miR-558, hsa-miR-5582-5p, hsa-miR-5583-3p, hsa-miR-5585-5p, hsa-miR-5589-5p, hsa-miR-559, hsa-miR-561-3p, hsa-miR-564, hsa-miR-5681a, hsa-miR-5681b,
hsa-miR-5682, hsa-miR-5683, hsa-miR-5685, hsa-miR-5688, hsa-miR-5689, hsa-miR-5692a, hsa-miR-5693, hsa-miR-5698, hsa-miR-570-3p, hsa-miR-5700, hsa-miR-5703, hsa-miR-573, hsa-miR-576-5p, hsa-miR-577, hsa-miR-578, hsa-miR-580-5p, hsa-miR-582-5p, hsa-miR-583, hsa-miR-584-3p, hsa-miR-586, hsa-miR-588, hsa-miR-590-3p, hsa-miR-590-5p, hsa-miR-592, hsa-miR-596,
hsa-miR-597-3p, hsa-miR-602, hsa-miR-603, hsa-miR-604, hsa-miR-605-3p, hsa-miR-6070, hsa-miR-6071, hsa-miR-6074, hsa-miR-6076, hsa-miR-6077, hsa-miR-6079, hsa-miR-608, hsa-miR-6086, hsa-miR-612, hsa-miR-6124, hsa-miR-6125, hsa-miR-6127, hsa-miR-6129, hsa-miR-613, hsa-miR-6130, hsa-miR-6131, hsa-miR-6132, hsa-miR-6133, hsa-miR-6134, hsa-miR-615-3p,
hsa-miR-616-5p, hsa-miR-6165, hsa-miR-619-3p, hsa-miR-619-5p, hsa-miR-620, hsa-miR-623, hsa-miR-624-3p, hsa-miR-625-5p, hsa-miR-627-3p, hsa-miR-627-5p, hsa-miR-628-3p, hsa-miR-630, hsa-miR-636, hsa-miR-640, hsa-miR-642a-3p, hsa-miR-642b-3p, hsa-miR-646, hsa-miR-647, hsa-miR-649, hsa-miR-6499-3p, hsa-miR-6504-3p, hsa-miR-6504-5p, hsa-miR-6505-3p, hsa-miR-6505-5p, hsa-miR-6506-5p,
hsa-miR-6507-5p, hsa-miR-651-3p, hsa-miR-6510-3p, hsa-miR-6510-5p, hsa-miR-6511a-3p, hsa-miR-6511a-5p, hsa-miR-6511b-3p, hsa-miR-6511b-5p, hsa-miR-6513-3p, hsa-miR-6513-5p, hsa-miR-6514-3p, hsa-miR-6516-5p, hsa-miR-652-3p, hsa-miR-654-5p, hsa-miR-655-3p, hsa-miR-655-5p, hsa-miR-658, hsa-miR-659-5p, hsa-miR-660-3p, hsa-miR-660-5p, hsa-miR-664a-5p, hsa-miR-665, hsa-miR-668-3p, hsa-miR-670-3p, hsa-miR-670-5p,
hsa-miR-671-5p, hsa-miR-6719-3p, hsa-miR-6721-5p, hsa-miR-6727-3p, hsa-miR-6728-5p, hsa-miR-6730-3p, hsa-miR-6731-5p, hsa-miR-6732-3p, hsa-miR-6732-5p, hsa-miR-6734-3p, hsa-miR-6734-5p, hsa-miR-6735-5p, hsa-miR-6736-3p, hsa-miR-6737-3p, hsa-miR-6741-3p, hsa-miR-6742-3p, hsa-miR-6744-3p, hsa-miR-6745, hsa-miR-6747-3p, hsa-miR-6749-3p, hsa-miR-675-5p, hsa-miR-6750-3p, hsa-miR-6750-5p, hsa-miR-6751-5p, hsa-miR-6752-3p,
hsa-miR-6752-5p, hsa-miR-6754-3p, hsa-miR-6754-5p, hsa-miR-6755-3p, hsa-miR-6756-3p, hsa-miR-6756-5p, hsa-miR-6758-5p, hsa-miR-6759-5p, hsa-miR-6760-5p, hsa-miR-6762-3p, hsa-miR-6763-5p, hsa-miR-6764-3p, hsa-miR-6764-5p, hsa-miR-6765-5p, hsa-miR-6766-5p, hsa-miR-6768-3p, hsa-miR-6769a-5p, hsa-miR-6769b-3p, hsa-miR-6769b-5p, hsa-miR-6770-5p, hsa-miR-6773-3p, hsa-miR-6775-3p, hsa-miR-6776-3p, hsa-miR-6777-3p, hsa-miR-6777-5p,
hsa-miR-6778-3p, hsa-miR-6778-5p, hsa-miR-6779-5p, hsa-miR-6780a-3p, hsa-miR-6780a-5p, hsa-miR-6780b-5p, hsa-miR-6781-3p, hsa-miR-6781-5p, hsa-miR-6782-3p, hsa-miR-6783-3p, hsa-miR-6783-5p, hsa-miR-6785-5p, hsa-miR-6787-3p, hsa-miR-6788-5p, hsa-miR-6790-3p, hsa-miR-6791-3p, hsa-miR-6792-5p, hsa-miR-6793-3p, hsa-miR-6793-5p, hsa-miR-6794-3p, hsa-miR-6794-5p, hsa-miR-6795-3p, hsa-miR-6795-5p, hsa-miR-6796-5p, hsa-miR-6797-3p,
hsa-miR-6797-5p, hsa-miR-6799-3p, hsa-miR-6799-5p, hsa-miR-6803-5p, hsa-miR-6804-5p, hsa-miR-6807-5p, hsa-miR-6808-3p, hsa-miR-6808-5p, hsa-miR-6809-3p, hsa-miR-6811-3p, hsa-miR-6811-5p, hsa-miR-6817-5p, hsa-miR-6819-3p, hsa-miR-6820-3p, hsa-miR-6820-5p, hsa-miR-6821-3p, hsa-miR-6822-3p, hsa-miR-6822-5p, hsa-miR-6824-3p, hsa-miR-6825-5p, hsa-miR-6826-3p, hsa-miR-6826-5p, hsa-miR-6827-5p, hsa-miR-6828-3p, hsa-miR-6828-5p,
hsa-miR-6829-3p, hsa-miR-6832-3p, hsa-miR-6834-3p, hsa-miR-6834-5p, hsa-miR-6835-3p, hsa-miR-6836-5p, hsa-miR-6837-3p, hsa-miR-6838-5p, hsa-miR-6841-3p, hsa-miR-6842-3p, hsa-miR-6842-5p, hsa-miR-6843-3p, hsa-miR-6844, hsa-miR-6845-3p, hsa-miR-6846-5p, hsa-miR-6847-3p, hsa-miR-6848-3p, hsa-miR-6848-5p, hsa-miR-6851-5p, hsa-miR-6852-5p, hsa-miR-6855-5p, hsa-miR-6856-3p, hsa-miR-6856-5p, hsa-miR-6860, hsa-miR-6861-3p,
hsa-miR-6864-3p, hsa-miR-6866-5p, hsa-miR-6868-3p, hsa-miR-6868-5p, hsa-miR-6870-5p, hsa-miR-6871-3p, hsa-miR-6872-3p, hsa-miR-6873-5p, hsa-miR-6874-3p, hsa-miR-6875-3p, hsa-miR-6875-5p, hsa-miR-6876-5p, hsa-miR-6877-3p, hsa-miR-6878-3p, hsa-miR-6878-5p, hsa-miR-6879-5p, hsa-miR-6880-5p, hsa-miR-6881-3p, hsa-miR-6882-3p, hsa-miR-6883-3p, hsa-miR-6883-5p, hsa-miR-6885-5p, hsa-miR-6886-5p, hsa-miR-6887-3p, hsa-miR-6887-5p,
hsa-miR-6888-3p, hsa-miR-6888-5p, hsa-miR-6889-5p, hsa-miR-6890-3p, hsa-miR-6891-5p, hsa-miR-6892-5p, hsa-miR-6893-3p, hsa-miR-6893-5p, hsa-miR-6895-5p, hsa-miR-7-1-3p, hsa-miR-7-2-3p, hsa-miR-7-5p, hsa-miR-7106-3p, hsa-miR-7106-5p, hsa-miR-7107-5p, hsa-miR-7109-3p, hsa-miR-7109-5p, hsa-miR-7110-5p, hsa-miR-7111-3p, hsa-miR-7111-5p, hsa-miR-7113-3p, hsa-miR-7113-5p, hsa-miR-7151-3p, hsa-miR-7155-5p, hsa-miR-7157-3p,
hsa-miR-7158-3p, hsa-miR-7159-3p, hsa-miR-7160-5p, hsa-miR-7162-3p, hsa-miR-7162-5p, hsa-miR-744-5p, hsa-miR-758-3p, hsa-miR-760, hsa-miR-761, hsa-miR-764, hsa-miR-765, hsa-miR-767-3p, hsa-miR-767-5p, hsa-miR-769-3p, hsa-miR-769-5p, hsa-miR-7703, hsa-miR-7843-5p, hsa-miR-7847-3p, hsa-miR-7850-5p, hsa-miR-7851-3p, hsa-miR-7854-3p, hsa-miR-7856-5p, hsa-miR-7977, hsa-miR-802, hsa-miR-8054,
hsa-miR-8055, hsa-miR-8057, hsa-miR-8061, hsa-miR-8063, hsa-miR-8064, hsa-miR-8070, hsa-miR-8073, hsa-miR-8075, hsa-miR-8077, hsa-miR-8079, hsa-miR-8081, hsa-miR-8085, hsa-miR-8087, hsa-miR-8089, hsa-miR-8485, hsa-miR-873-5p, hsa-miR-874-3p, hsa-miR-875-5p, hsa-miR-877-3p, hsa-miR-877-5p, hsa-miR-887-5p, hsa-miR-888-3p, hsa-miR-888-5p, hsa-miR-889-3p, hsa-miR-891a-3p,
hsa-miR-891b, hsa-miR-892b, hsa-miR-892c-5p, hsa-miR-924, hsa-miR-92a-1-5p, hsa-miR-92a-2-5p, hsa-miR-92a-3p, hsa-miR-92b-3p, hsa-miR-92b-5p, hsa-miR-93-3p, hsa-miR-93-5p, hsa-miR-937-5p, hsa-miR-939-3p, hsa-miR-939-5p, hsa-miR-940, hsa-miR-941, hsa-miR-942-3p, hsa-miR-942-5p, hsa-miR-944, hsa-miR-95-5p, hsa-miR-96-5p, hsa-miR-98-3p, hsa-miR-98-5p, hsa-miR-99a-5p
